Gene list: PMC1683566__F5
Species: Homo sapiens
Database: Harmonizome dataset PFOCR Pathway Figure Associations 2024
Description: Integration of gene expression with the proposed mechanistic pathway initiated by comfrey treatment leading to tumorigenesis (Pathway Figure Optical Character Recognition, )
Study: PMC1683566
Link: https://pfocr.wikipathways.org/figures/PMC1683566__F5.html
Set type: pathway
Association: protein-pathway associations extracted from figures in published literature
Measurement: association by literature curation

Genes (46):
ABCB9 ABCC1 ABCC3 ADRB2 AGT APP ATF3 BCL2 CCNE1 CCR2 CDKN1A COL4A2 CYP7A1 EDN1 EGF GADD45A GJB1 GSTA3 GSTM3 GSTP1 HGF HMOX1 IER3 IGF1 INHBA
ITGAV KRT2 KRT3 KRT4 KRT5 KRT7 KRT8 LIF MAPK9 MMP2 NOS2 PLAUR S100A4 SERPINE1 SPP1 TEK TGFB1 TIMP1 TNFSF10 UGCG XPC
